Compound: oxolinic acid
Species: Homo sapiens
Database: DSigDB
Evidence: text mining of abstracts

Genes named with it (1):
- KSR1 (kinase suppressor of ras 1): PMID 23979754, 20506717, 20575364, 22619583, 22957716, 21780025
